autosomal recessive intellectual developmental disorder 48
Xenopus laevis, Alliance of Genome Resources disease annotations

An autosomal recessive intellectual developmental disorder that has material basis in homozygous mutation in the SLC6A17 gene on chromosome 1p13.

Identifier: DOID:0081212
Synonyms: mental retardation, autosomal recessive 48; MRT48; PROGRESSIVE ESSENTIAL TREMOR-SPEECH IMPAIRMENT-FACIAL DYSMORPHISM-INTELLECTUAL DISABILITY-ABNORMAL BEHAVIOR SYNDROME; SLC6A17-RELATED CONDITION
Parent terms: is a autosomal recessive intellectual developmental disorder
Evidence codes: IEA electronic annotation

Associated genes (1):
- slc6a17.S (solute carrier family 6 member 17 S homeolog): implicated via orthology, IEA based on SLC6A17 (Hsa)
